# layer 4 of FCx

Organism: Mus musculus
Source: Enrichr library Allen Brain Atlas
Set type: genes expressed above or below the brain average in a brain structure
Resource: http://www.brain-map.org/

Up-regulated or higher (301):
Kcnh7, Stard8, Cdk1, Ube2e1, Uxs1, Qtman, Baz2a, Xpo5, Fadd, Pik3c2g, Rragd, Rgs20, Rab6a, ZNF43, Slc44a3, Col19a1, Wnt10a, Gca, Htr2a, Tmem121, Loxl3, Fbxl12, DEFB116, Gipc1, Imp3,
Cetn2, Ctsk, Hlx, Mllt3, Trpv2, Fam131b, Raph1, Dok2, Ttc7, Ptn, Nt5c, Tmem45a, Fut7, Ckap5, Mras, Pir, Kcnb1, Tyrobp, Dvl2, Zfp647, Abhd14a, Casc3, Map3k10, Prex1, Cux2,
Extl1, Bmf, Crybb1, Klk9, Nlk, Exoc8, Kcnq5, Slc10a2, Tspan14, C17ORF59, Rorb, Tnfrsf11a, C17ORF96, Pcdhb12, Ttll11, Sytl2, Zdhhc8, Slx4, Ccin, Egr4, Cd36, Ccr9, Bdkrb1, Rassf3, Zfp771,
Gsg1l, Txndc2, Gbp5, Baiap2l2, Arl15, Psmd9, G2e3, Egln1, Snx9, Sh3bgrl3, Cdc26, Fgfr1op2, Oip5, Sidt1, C2ORF69, Dtwd1, Zfp507, Atg9a, Trak2, Rapgef1, Zfp143, Sgsm3, Sec24c, Nectin1, Hhipl1,
Arfip1, Rnf146, E2f8, Ncf2, Acsm3, Ltk, Lrrc4c, Tecpr2, Nectin3, Sh2d4b, Rad51c, Arhgap20, Tnfrsf18, Chst7, Dnase1l2, Chmp4c, Pusl1, Ints7, Soat2, KIAA1715, Gpr158, Rb1, Utp25, Tmem151a, Dact2,
Efhd2, Stat4, St6gal2, Cadm2, Vmo1, Myo18a, Pcdhb4, Fcer2a, C15ORF39, Gatad2b, Bola1, Mrpl48, Myo1b, Ptgfrn, Cetn1, Cyrib, Hkdc1, Fbxl2, Hoxd12, Hao2, Dlgap3, Dpy19l1, Ctnnd2, Psmg3, Tmem214,
Pla2g2e, Tmem14a, Carmil2, Afap1l1, Cpne8, Pak5, Glt8d2, Insm2, Zranb3, Nol4, Med11, Enpp2, Srpk2, Tspan11, Spats2l, Slc9a5, Ankrd34a, Susd5, Nanos1, H1f3, Msl3, Melk, Kcna6, Pnlip, Rpap3,
Fhip2a, Hspbp1, Ppp1r37, Il1rapl2, Dr1, Nubp1, Atrx, Man1c1, Rab11fip2, C15ORF40, Krt77, Wdr12, Ttc13, Tubgcp6, Atl2, Rnf216, Sfxn3, Gnl2, Hpgds, Kcnv1, Zbed3, Wwc1, Gadl1, Ap1ar, Atp8b2,
Sh3pxd2a, Tsn, Slc4a11, Mrps17, Cdca8, Arpp19, Apbb3, Snw1, Ctnna2, Atoh8, Snrnp35, Ap4s1, Cdh12, Tada1, Acvr1b, Tmem215, Opcml, Katnal1, Fubp3, Ctu1, Spag5, Shisa5, Tmem132d, Dpp3, Gins2,
Pcsk2, Jsrp1, Setd2, Smtnl1, Dnajc14, Trem1, Smtnl2, Acvr1c, ZNF25, Srpx, Arhgap32, Rasal2, Nherf4, Pld4, Txlnb, Pclo, Sirt6, Nalcn, Gspt2, Itpa, Pak1, Inpp5d, Rexo1, Mettl3, Wdr48,
Tmem63c, Ranbp3, Myo9a, Cebpe, Mapk4, Cacng3, Fhod3, Stap1, Gnb1l, Klk5, Actr8, Ube2d1, Gins1, Slc30a4, Cggbp1, Golga2, Vps8, Poldip2, Pdlim7, Cyb5d1, Capn5, Tmem42, Cyld, Oxsm, Sec11a,
Slc9a9, Zbtb45, Ociad2, Usp12, Ralgapa1, Ctdp1, Hoxc12, Tor1aip2, Pef1, Ccdc88a, Hes5, Ift74, Man1a2, Chrm3, Pdzrn3, Trim2, Pcdha6, Bcas2, Vapa, Ubtd2, Acap3, Rbbp9, Tmem11, Or56a3, Sh2d3c,
Bmp1

Down-regulated or lower (300):
Ak8, Lat, Ets1, Amy2b, Dpysl3, Ciao1, Fads1, Iqcf1, Aspn, Mbp, Baiap3, Qdpr, C1ql2, Nfyc, Mall, Maged2, Gatm, Cyp51, Pacs2, Pnpo, Cachd1, Plekhg3, Selenop, Krt25, Stard5,
Trpm3, Abcc2, Dennd5a, Sox10, Pigp, Isoc1, Atp11a, Rasgrf1, Gfra1, Cd74, Syt10, Ebf3, Or1n2, Htr2c, Sema6a, Lrrc52, Emg1, Plod1, Aldh1l1, Daam2, Nol7, Kif5b, Gjc3, Mtrr, Klkb1,
Ndufaf1, Cep120, Tbc1d4, Tacr3, Kcnj10, Rbm4, Serping1, Ttyh2, Ret, Thsd4, Irag1, Dscam, Hmgcs2, Rab3il1, Pla2g7, Calb2, Cldn11, Plxdc2, Atp5pf, Clic6, Gabrq, Cd99l2, Btd, Hepacam, Cabp7,
Ampd3, Get1, SERPINB1, Nts, Hcrtr1, Rasgrp3, Polr2m, Galnt1, Fzd8, Galr1, Amigo2, Arrdc3, Tmem186, Fam76b, Slc44a1, Crat, Abhd4, Igsf10, Rgs17, Entpd6, Mfsd6l, Smtn, Sncaip, Cxcl10, Zfp423,
Bcs1l, Dbi, Nr2e3, Or6s1, Osbpl9, Lpar1, Apeh, Zdhhc20, Tppp3, A2m, Ddx39a, Pcdhgc4, Mad1l1, Itih3, Lmx1b, Slc8a3, Slc6a9, Slc38a1, Endod1, Adcy8, Pnck, Nfil3, Slc9a7, Aldoc, Tpra1,
Fnta, Dcn, Slc29a1, Scg2, Fbln1, Mpnd, Ca2, Sparc, Grik1, Znrd2, Unc5b, Aspa, Itgb1bp1, Fstl1, Cds2, Gpx3, Rfk, Oprm1, Il17rb, Ccdc137, Slc18a1, Bcan, Fgfr1, Higd1a, Cd81,
Klf7, Wscd1, Blmh, Adipor2, Rcl1, Ryr3, Gltp, Slc36a4, B3galt5, Abat, S100a16, Entrep1, Mki67, Sema6d, Ctps1, Cyp26b1, Clic4, Ece2, Slc2a5, Gprc5b, Kctd9, Slco3a1, Ptgds, Pde9a, Sema3b,
Alkbh3, Stk32a, Zfp521, Lmo1, Hs6st2, Vav1, Ldlr, Coq7, Phf20, Ssr3, Zcchc12, Gphn, Os9, Gkap1, Inpp4b, Hopx, Rec8, Dlk1, Bcat1, Usp54, Ngb, Map2k6, Slc4a2, Cep70, Nrsn2,
Peg10, Picalm, Glo1, Pcsk6, Plekhh1, Pofut2, Kcnj13, Eml6, Pnoc, Trim59, Igf2, Aqp4, Sdr39u1, Nr4a2, Insig1, Grb10, Gjb6, Pipox, Hand1, Plp1, Izumo3, Vim, Pdgfrb, Cryab, Tanc1,
Plcd1, Lhx5, Tbkbp1, Chst2, Olig1, Adamts2, Ndrg1, St8sia4, Arpc2, Dip2a, Rhog, Clptm1l, Spag1, Myo1c, Rps24, Carhsp1, Rcan3, Cpt1a, Opalin, Ndufs8, Trhr, Tmem63a, Magel2, Pmp22, Sema4g,
Htr1b, Arpc1b, Btg1, Tmem106c, Zfp219, Zbtb20, Pacsin2, Dpysl5, Gpr137, Glra2, Slc7a5, Ankrd24, Lgals8, ACSM2A, Tspan2, Csrp1, Glul, Rxrb, Qki, Slc4a4, Cd63, Tmem176a, Lmbr1l, Slc6a3, Orc3,
Fabp5, Tfpi, Nfe2l3, Tmem163, Lrig1, Ugt8a, Hmga1, Tshz2, Gab1, Arhgef10, Slc17a6, Mog, Igdcc4, Tulp4, Vat1l, Mag, Mobp, Fhl1, Phgdh, Optn, Slc38a4, Cmtm5, Fgfr2, Slc5a3, Frmd4b
